Stem cells, Skin
Xenopus laevis, singleCellBase

Subtypes: Melanocyte stem cells
Papers: Identification of a regeneration-organizing cell in the Xenopus tail
Tissue: Skin

Markers, PMID 31097661 (1):
tbx2.L
